Phenotype: microtubule bundles present in increased numbers during mitotic M phase
Species: Schizosaccharomyces pombe
Database: PomBase single-locus phenotype annotations
Description: A physical cellular phenotype in which cells contain more microtubule bundles than normal during mitotic M-phase.
Identifier: FYPO:0008232
Parent terms: is a microtubule bundles present in increased numbers

Genes whose perturbation gives this phenotype (1):
- mor2 (morphogenesis protein Mor2): mor2-786 (nucleotide_mutation, Not assayed or wild type, microscopy) PMID:38442865
